# BRF1 (BRF1 general transcription factor IIIB subunit)

Organism: Homo sapiens
Source: TFLink, small- and large-scale evidence

Targets (49):
AGBL5 ALOXE3 ANG B4GAT1 BCAR3 C2orf42 CFAP418 DPP9 ELF1 FBXO31 FMC1 H4C1 HES7 HJV HMGN4 HSPA6 ILF2 KNL1 LASP1 LRP3 LTA4H MAP1LC3B MCRIP2 METTL26 MYNN
NCOA7 NDUFS7 PAMR1 PCGF2 PLEKHG2 PLXDC1 POLG POLR3E PPEF1 PPP6R3 PRMT5 PSMB3 RAB11A RNASE11 RNASE4 SACM1L SHF SLC7A2 SMARCC2 TIA1 TRIM41 TRIM7 WBP4 ZNF839
